PMC6859486-mmc2.xlsx-Fig 5D - PUSL1-FLAG CoIP HEK-Gene Names Primary EPHA3
Homo sapiens, Enrichr library Rummagene kinases

Study: PMC6859486
Set type: gene sets mined from supplementary tables of open-access papers
Resource: https://rummagene.com/

Genes (1279):
AAAS AARS2 AASS ABCB10 ABCB7 ABCD3 ABHD12 ABHD16A ABI2 ABLIM1 ACAA1 ACAA2 ACADM ACAT1 ACBD5 ACIN1 ACO2 ACOT1 ACOT2 ACOT8 ACOT9 ACSF3 ACSL3 ACTG1 ADAM10
ADAM17 ADD1 ADIPOR1 ADO AFDN AFG3L2 AGK AGPAT1 AGPAT2 AGPS AHCTF1 AHCYL1 AHNAK AIFM1 AK2 AK4 AK4P3 AKAP1 AKAP12 ALAS1 ALDH18A1 ALDH1B1 ALDH2 ALDH3A2 ALDH4A1
ALDH5A1 ALDH6A1 ALDH7A1 ALG1 ALG1L2 ALG2 AMFR ANKLE2 APC APOL1 APOL2 APOOL ARFGAP1 ARHGAP12 ARHGAP21 ARHGAP22 ARHGAP39 ARID1A ARL6IP5 ARL6IP6 ARMC1 ARMC10 ARVCF ATAD1 ATAD3A
ATAD3B ATAD3C ATF6 ATG9A ATL2 ATP13A1 ATP1A1 ATP2A2 ATP2B1 ATP5F1A ATP5F1B ATP5F1C ATP5F1D ATP5F1E ATP5F1EP2 ATP5IF1 ATP5ME ATP5MK ATP5PB ATP5PO ATP6AP1 ATP6AP2 ATPAF1 ATXN2 ATXN2L
AUP1 AURKAIP1 BAG6 BAIAP2 BAIAP2L1 BAK1 BASP1 BAX BBC3 BCKDHA BCKDK BCL2L11 BCLAF1 BCOR BCR BLTP2 BORCS6 BRD2 BRIX1 BSG BTF3 C1QBP C2CD2L CALD1 CALR
CALU CAMLG CANX CARMIL1 CAV1 CBARP CBX8 CCDC28A CCDC47 CCDC51 CCDC8 CCDC86 CCDC88A CCDC88C CCDC9B CCNB1 CCT3 CD320 CDC42BPA CDC42EP1 CDC42SE2 CDCA8 CDH2 CDK12 CDK5RAP1
CDKAL1 CDKN2A CELSR1 CELSR2 CENPF CENPV CEP170 CERS2 CGREF1 CHAF1B CHCHD1 CHCHD2 CHCHD2P9 CHCHD3 CHCHD6 CHERP CHPF2 CHTOP CISD1 CISD3 CKAP2 CKAP4 CKAP5 CLASP1 CLASP2
CLCC1 CLCN7 CLDN12 CLGN CLINT1 CLN6 CLPB CLPP CLPTM1 CLPX CMC1 CMC2 CMPK1 CNN3 CNNM1 CNNM3 CNOT2 CNP CNPY2 CNPY3 CNPY4 COA3 COA6 COL4A1 COLGALT1
COMTD1 COQ8A COQ8B COX16 COX20 COX4I1 COX5A COX5B COX6A1 COX6B1 COX6C CPOX CS CSNK1E CSRP2 CTAGE1 CTAGE15 CTAGE4 CTAGE6 CTAGE8 CTAGE9 CTNNA1 CTNNB1 CTNND1 CTSC
CTSD CTTN CXADR CYB5R1 CYBA DAAM1 DAP3 DARS2 DAZAP1 DBT DCAKD DDRGK1 DDX17 DDX21 DDX28 DDX3X DDX5 DEK DERL1 DERL2 DGUOK DHRS13 DHRS4 DHRS4L1 DHRS4L2
DHRS7B DHX30 DIABLO DIDO1 DIP2B DIP2C DLAT DLD DLST DMAC2 DMD DNAJA1 DNAJA3 DNAJB12 DNAJC1 DNAJC11 DNAJC14 DNAJC19 DNASE2 DNTTIP2 DOCK7 DPY19L1 DSG2 DST DTNA
DUT DVL1 DVL1P1 DYNC1LI1 ECHS1 ECI2 EEF1A1 EEF1A1P5 EEF1D EFCAB14 EFNB1 EFNB2 EFR3B EGFL7 EID2 EIF2AK3 EIF3A EIF4A1 EIF4B EIF4G1 EIF4G2 ELAC2 EMC4 EMD ENAH
EPB41 EPB41L2 EPB41L3 EPB41L4A EPRS1 ERAL1 ERBB2 ERBIN ERLEC1 ERLIN1 ERLIN2 ERMP1 ERP44 ESYT1 ESYT2 ETFA ETFB ETFDH EXD2 EXOSC10 EZR FAF2 FAHD2A FAHD2B FAM120A
FAM162A FAM171A1 FAM171A2 FAM241A FAM241B FAM3A FAM8A1 FAR1 FARP1 FARP2 FARS2 FASTKD2 FASTKD5 FBL FBN2 FBXL4 FDXR FECH FIP1L1 FKBP11 FKBP8 FLVCR1 FMC1 FMC1-LUC7L2 FMN2
FNDC3A FNDC3B FOXRED1 FRS2 FTSJ1 FTSJ3 FUBP3 FUNDC2 FZD3 FZD6 GAB1 GADD45GIP1 GALNT2 GALNT7 GANAB GAPDH GATAD2A GATAD2B GCAT GCN1 GFER GFM1 GJA1 GLA GLDC
GLIPR2 GLS GLUD1 GLUD2 GMCL1 GMCL2 GNA11 GNA13 GNAI2 GNAI3 GNAS GNB1 GNB2 GNPAT GNS GOLIM4 GOLM1 GOLM2 GPATCH4 GPD2 GPHN GPRIN1 GPX1 GRAMD1A GRAMD2B
GRAMD4 GRPEL1 GRPEL2 GRSF1 GSR GTPBP10 GTPBP3 GTPBP4 GTPBP6 GUF1 GUSB H1-10 H1-2 H1-3 H1-4 H2BC11 HACD2 HACL2 HADHA HADHB HARS2 HAX1 HCCS HDHD5 HIGD1A
HINT2 HMGA1 HMGA2 HMGB1 HMOX2 HNRNPA0 HNRNPA1 HNRNPA1L2 HNRNPA1L3 HNRNPA2B1 HNRNPA3 HNRNPAB HNRNPC HNRNPCL1 HNRNPCL2 HNRNPCL4 HNRNPD HNRNPDL HNRNPH1 HNRNPH3 HNRNPK HNRNPL HNRNPM HNRNPR HNRNPU
HNRNPUL1 HNRNPUL2 HOXA5 HP1BP3 HSD17B10 HSD17B4 HSDL2 HSP90B1 HSP90B2P HSPA1A HSPA5 HSPA8 HSPA9 HSPD1 HSPE1 HYCC1 HYCC2 HYOU1 IARS2 IBA57 IDH3A IDH3B IGF2BP1 IGF2R ILDR2
ILF3 IMMT INCENP INF2 INSR IRS4 ISCA1 ISCU ITCH ITGB1 ITPR1 ITPR2 ITPR3 ITPRID2 IVD JAK1 JPH1 JPT2 JUP KCNB2 KCNQ5 KGD4 KHDRBS1 KHSRP KIAA1671
KIDINS220 KIF23 KIFC1 KLC2 KPNA2 KRAS KRT2 KTN1 LARP1 LARP4 LARS2 LBR LEMD2 LEMD3 LETM1 LIMA1 LMAN1 LMF2 LMNA LMNB1 LMNB2 LNPEP LNPK LONP1 LOXL1
LPCAT2 LPGAT1 LRCH4 LRFN1 LRIG1 LRPPRC LRRC1 LRRC59 LSR LTBP1 LYRM7 MACF1 MACO1 MAGED2 MALSU1 MAP3K7 MAP4 MAP4K4 MAP7 MAP7D1 MARCKS MARCKSL1 MARK3 MARVELD1 MARVELD2
MARVELD3 MATR3 MAVS MBOAT7 MCAT MCCC1 MCCC2 MCL1 MDC1 MDFIC MDH2 METTL15 METTL15P1 METTL17 MFF MFN2 MGA MGAT2 MGME1 MIA2 MIA3 MICOS13 MICU1 MICU2 MIEF1
MINK1 MIPEP MKI67 MLEC MMAB MORF4L2 MOSPD2 MPRIP MPZL1 MRM1 MRM2 MRM3 MRPL1 MRPL10 MRPL11 MRPL12 MRPL13 MRPL14 MRPL15 MRPL16 MRPL17 MRPL18 MRPL19 MRPL2 MRPL20
MRPL21 MRPL22 MRPL23 MRPL24 MRPL27 MRPL28 MRPL3 MRPL30 MRPL32 MRPL33 MRPL34 MRPL35 MRPL37 MRPL38 MRPL39 MRPL4 MRPL40 MRPL41 MRPL42 MRPL43 MRPL44 MRPL45 MRPL46 MRPL47 MRPL48
MRPL49 MRPL50 MRPL51 MRPL52 MRPL53 MRPL54 MRPL55 MRPL57 MRPL58 MRPL9 MRPS10 MRPS11 MRPS12 MRPS14 MRPS15 MRPS16 MRPS17 MRPS18A MRPS18B MRPS18C MRPS2 MRPS21 MRPS22 MRPS23 MRPS24
MRPS25 MRPS26 MRPS27 MRPS28 MRPS30 MRPS31 MRPS33 MRPS34 MRPS35 MRPS5 MRPS6 MRPS7 MRPS9 MSH6 MT-ATP8 MTCH1 MTCH2 MTDH MTERF2 MTERF4 MTFR1 MTFR1L MTFR2 MTG1 MTHFD1L
MTHFD2 MTIF2 MTO1 MTPAP MTX1 MXRA7 MYBBP1A MYH9 MYO1C NCLN NCOA5 NDC1 NDUFA10 NDUFA13 NDUFA2 NDUFA3 NDUFA6 NDUFA7 NDUFA8 NDUFA9 NDUFAF2 NDUFAF3 NDUFAF4 NDUFAF5 NDUFB10
NDUFB4 NDUFB6 NDUFS1 NDUFS2 NDUFS3 NDUFS5 NDUFS6 NDUFS7 NDUFS8 NELFE NEO1 NF1 NFS1 NFU1 NFXL1 NGRN NHERF2 NHSL3 NIPSNAP1 NIPSNAP2 NME4 NOA1 NOC3L NOLC1 NOMO1
NOMO2 NOMO3 NONO NOP2 NOP53 NOP56 NOP58 NOS1AP NOTCH2 NRAS NSA2 NSDHL NSUN2 NSUN4 NT5DC2 NTPCR NUBPL NUCB1 NUCKS1 NUDT19 NUDT21 NUMA1 NUMB NUP107 NUP133
NUP153 NUP210 NUP214 NUP35 NUP93 NUP98 NXPH4 OAT OCIAD1 OCLN OGDH OMA1 OPA1 OS9 OSBPL10 OSBPL11 OSBPL8 OTUD4 OXA1L P4HA1 P4HB PACSIN3 PAICS PAK4 PALM2AKAP2
PAM16 PARD3 PARS2 PBXIP1 PC PCBP1 PCDH7 PCLAF PCM1 PCNX3 PDCD5 PDE12 PDE3B PDHA1 PDHB PDHX PDIA3 PDIA4 PDIA6 PDK3 PDLIM5 PDS5A PEX1 PEX13 PEX14
PEX16 PEX6 PGAM5 PGRMC1 PGRMC2 PHACTR4 PHB1 PHB2 PI4K2A PI4KA PIEZO1 PIK3C2A PIK3R2 PIMREG PIN1 PIP5K1A PISD PITRM1 PKD2 PKMYT1 PKN3 PKP2 PKP4 PLD3 PLEKHA7
PLOD1 PLOD2 PLPP6 PMPCA PMPCB PNKD PNPLA6 PNPLA8 PNPT1 POLDIP2 POLG POLRMT POM121 POM121B POM121C PPA2 PPDPF PPHLN1 PPIF PPOX PPP1CA PPP1R10 PPP1R12A PRAF2 PRDX3
PRDX4 PREB PREPL PRKCSH PRKDC PRORP PROSER2 PROSER3 PRR11 PRRC2A PRRC2C PSEN1 PSIP1 PTCD1 PTCD3 PTDSS2 PTPN1 PTPN13 PTPN2 PTPRK PTRH2 PUS1 PUSL1 PYCR1 PYCR2
RAB11B RAB11FIP1 RAB12 RAB13 RAB14 RAB18 RAB1A RAB1B RAB1C RAB21 RAB2A RAB2B RAB34 RAB35 RAB39A RAB4A RAB5A RAB5B RAB5C RAB5IF RAB6A RAB6C RAB6D RAB7A RAB8A
RAB8B RABL3 RAC1 RAF1 RAI1 RALA RALY RAN RANBP2 RAP1A RAP1B RAP1BL RARS2 RAVER1 RBBP6 RBFA RBM14 RBM14-RBM4 RBM3 RBMX RCC1L RCC2 RCN1 RCN2 RDH13
REEP2 REEP4 REEP5 RELL1 RFTN1 RFX5 RHBDD3 RHOA RHOG RHOT2 RIF1 RMDN3 RNF5 ROBO1 ROMO1 RPL11 RPL12 RPL13 RPL13A RPL14 RPL17 RPL18 RPL18A RPL19 RPL21
RPL23 RPL23A RPL24 RPL26 RPL26L1 RPL27 RPL27A RPL28 RPL29 RPL3 RPL31 RPL32 RPL34 RPL36A RPL37A RPL37AP8 RPL38 RPL39 RPL4 RPL6 RPL7 RPL7A RPL8 RPN1 RPN2
RPS10 RPS11 RPS13 RPS14 RPS15A RPS16 RPS19BP1 RPS2 RPS20 RPS23 RPS24 RPS27 RPS28 RPS29 RPS3A RPS4X RPS6 RPS8 RPS9 RPUSD3 RPUSD4 RRBP1 RRP12 RRP1B RSAD1
RSL1D1 RTF2 RUVBL1 RUVBL2 SAFB SAFB2 SAMM50 SARM1 SARS2 SCAF1 SCAF11 SCAF8 SCAMP3 SCFD1 SCO2 SCP2 SCRIB SCYL2 SDE2 SDF2 SDF4 SDHA SDHB SEC22B SEC61A1
SEC61B SEC61G SEC63 SEL1L SELENOF SELENOH SELENOK SELENOO SELENOS SERBP1 SERPINH1 SF3B1 SFPQ SFSWAP SFXN1 SFXN4 SGCB SGPP1 SH3PXD2A SHB SHMT2 SHROOM3 SIPA1L3 SLAIN1 SLAIN2
SLC12A2 SLC16A1 SLC1A5 SLC20A2 SLC25A1 SLC25A11 SLC25A12 SLC25A13 SLC25A19 SLC25A22 SLC25A28 SLC25A3 SLC25A46 SLC25A5 SLC27A4 SLC30A1 SLC30A9 SLC33A1 SLC35A4 SLC38A10 SLC39A6 SLC39A7 SLC4A2 SLC4A7 SLC6A15
SLC7A2 SLC7A5 SLC9A1 SLIRP SLITRK5 SLMAP SLTM SMIM13 SMIM20 SMIM8 SMPD4 SNAP23 SNAP29 SNW1 SON SPART SPCS2 SPECC1 SPIN1 SPRY1 SPRYD4 SPTBN1 SPTLC1 SRPRA SRPRB
SRRM2 SRSF1 SRSF3 SSBP1 SSR3 SSR4 STIM1 STIM2 STK11IP STK38 STOML2 STRIP1 STRN STT3B STX17 STX18 STX5 STX7 STX8 SUB1 SUCLA2 SUCLG1 SUCO SUGP2 SUMF1
SUMF2 SUN1 SUN2 SUPV3L1 SYBU SYVN1 TAB2 TACC3 TACO1 TAF4 TAMM41 TANC1 TAOK1 TAOK2 TARDBP TARS2 TBC1D10B TBL2 TCOF1 TDRKH TECR TEX264 TFAM TFB2M TFRC
THRAP3 TIMM10 TIMM17A TIMM17B TIMM21 TIMM23 TIMM23B TIMM29 TIMM44 TIMM50 TIMM9 TIMMDC1 TJP1 TJP2 TMCO1 TMEM109 TMEM126A TMEM131 TMEM131L TMEM14B TMEM14C TMEM14DP TMEM14EP TMEM177 TMEM201
TMEM209 TMEM214 TMEM230 TMEM41B TMEM9 TMPO TMTC3 TMUB1 TMX1 TMX2 TNIK TNRC6A TNRC6B TOMM22 TOMM40 TOMM5 TOMM6 TOMM70 TOR1A TOR1AIP1 TOR1AIP2 TPTEP2-CSNK1E TPX2 TRA2B TRABD
TRAM1 TRAM2 TRAP1 TRIM28 TRIP12 TRIQK TRMT1 TRMT10C TRMU TRPM7 TRUB2 TTK TTYH3 TUBA1B TUBB TUBB4B TUFM TWNK TXNDC12 TXNDC5 U2SURP UBAC2 UBAP2L UBE2M UBIAD1
UBXN4 UFL1 UGGT1 UQCRB UQCRC1 UQCRC2 UQCRFS1 UQCRFS1P1 UQCRH UQCRHL USE1 USP19 USP20 USP30 USP33 USP6NL UTRN VAMP3 VAMP4 VAMP8 VANGL1 VAPA VAPB VARS2 VCP
VDAC1 VDAC2 VDAC3 VEZT VIM VMP1 VWA8 WARS2 WDR6 WFS1 XPR1 XRN2 YARS2 YBX1 YIF1A YIF1B YLPM1 YME1L1 YRDC YTHDC1 ZC3H13 ZC3HAV1 ZDHHC18 ZDHHC20 ZDHHC5
ZFR ZNF326 ZNF512 ZNF638
